# protein glycosylation

Organism: Homo sapiens
Source: Harmonizome dataset GO Biological Process Annotations 2025
Set type: biological process
Association: gene-biological process associations from curated gene annotations
Measurement: association by literature curation

A protein modification process that results in the addition of a carbohydrate or carbohydrate derivative unit to a protein amino acid, e.g. the addition of glycan chains to proteins. (Gene Ontology, GO_0006486)

Genes (146):
- B3GNT4 (UDP-GlcNAc:betaGal beta-1,3-N-acetylglucosaminyltransferase 4)
- POFUT3 (protein O-fucosyltransferase 3)
- COG7 (component of oligomeric golgi complex 7)
- GALNT14 (polypeptide N-acetylgalactosaminyltransferase 14)
- ARFGEF1 (ARF guanine nucleotide exchange factor 1)
- B3GNT2 (UDP-GlcNAc:betaGal beta-1,3-N-acetylglucosaminyltransferase 2)
- ALG3 (ALG3 alpha-1,3- mannosyltransferase)
- ST6GALNAC2 (ST6 N-acetylgalactosaminide alpha-2,6-sialyltransferase 2)
- GALNT3 (polypeptide N-acetylgalactosaminyltransferase 3)
- B3GNT3 (UDP-GlcNAc:betaGal beta-1,3-N-acetylglucosaminyltransferase 3)
- TUSC3 (tumor suppressor candidate 3)
- PLOD1 (procollagen-lysine,2-oxoglutarate 5-dioxygenase 1)
- GALNT10 (polypeptide N-acetylgalactosaminyltransferase 10)
- ALG14 (ALG14 UDP-N-acetylglucosaminyltransferase subunit)
- FUT9 (fucosyltransferase 9)
- ST6GALNAC1 (ST6 N-acetylgalactosaminide alpha-2,6-sialyltransferase 1)
- GALNT1 (polypeptide N-acetylgalactosaminyltransferase 1)
- SLC39A8 (solute carrier family 39 member 8)
- NUS1 (NUS1 dehydrodolichyl diphosphate synthase subunit)
- ST8SIA1 (ST8 alpha-N-acetyl-neuraminide alpha-2,8-sialyltransferase 1)
- POMT1 (protein O-mannosyltransferase 1)
- B4GALT1 (beta-1,4-galactosyltransferase 1)
- A4GNT (alpha-1,4-N-acetylglucosaminyltransferase)
- B3GNT8 (UDP-GlcNAc:betaGal beta-1,3-N-acetylglucosaminyltransferase 8)
- ALG2 (ALG2 alpha-1,3/1,6-mannosyltransferase)
- POMK (protein O-mannose kinase)
- B3GALT2 (beta-1,3-galactosyltransferase 2)
- GALNT9 (polypeptide N-acetylgalactosaminyltransferase 9)
- FUT3 (fucosyltransferase 3 (Lewis blood group))
- GALNTL5 (polypeptide N-acetylgalactosaminyltransferase like 5)
- POGLUT1 (protein O-glucosyltransferase 1)
- TMEM258 (transmembrane protein 258)
- TET2 (tet methylcytosine dioxygenase 2)
- GCNT3 (glucosaminyl (N-acetyl) transferase 3, mucin type)
- STT3B (STT3 oligosaccharyltransferase complex catalytic subunit B)
- GALNT12 (polypeptide N-acetylgalactosaminyltransferase 12)
- EOGT (EGF domain specific O-linked N-acetylglucosamine transferase)
- GCNT4 (glucosaminyl (N-acetyl) transferase 4)
- COG3 (component of oligomeric golgi complex 3)
- MAGT1 (magnesium transporter 1)
- FUT5 (fucosyltransferase 5)
- PGM3 (phosphoglucomutase 3)
- MOGAT1 (monoacylglycerol O-acyltransferase 1)
- ST8SIA2 (ST8 alpha-N-acetyl-neuraminide alpha-2,8-sialyltransferase 2)
- GOLGA2 (golgin A2)
- ST8SIA3 (ST8 alpha-N-acetyl-neuraminide alpha-2,8-sialyltransferase 3)
- TMEM59 (transmembrane protein 59)
- PMM2 (phosphomannomutase 2)
- ALG9 (ALG9 alpha-1,2-mannosyltransferase)
- ST3GAL4 (ST3 beta-galactoside alpha-2,3-sialyltransferase 4)
- GALNT18 (polypeptide N-acetylgalactosaminyltransferase 18)
- GFPT2 (glutamine--fructose-6-phosphate transaminase 2)
- C20orf173 (chromosome 20 open reading frame 173)
- GALNT17 (polypeptide N-acetylgalactosaminyltransferase 17)
- FUT4 (fucosyltransferase 4)
- OSTC (oligosaccharyltransferase complex non-catalytic subunit)
- SERP1 (stress associated endoplasmic reticulum protein 1)
- PLOD2 (procollagen-lysine,2-oxoglutarate 5-dioxygenase 2)
- B3GNT6 (UDP-GlcNAc:betaGal beta-1,3-N-acetylglucosaminyltransferase 6)
- FUT6 (fucosyltransferase 6)
- ALG13 (ALG13 UDP-N-acetylglucosaminyltransferase subunit)
- ALG10B (ALG10 alpha-1,2-glucosyltransferase B)
- DPAGT1 (dolichyl-phosphate N-acetylglucosaminephosphotransferase 1)
- FUT1 (fucosyltransferase 1 (H blood group))
- B3GALNT2 (beta-1,3-N-acetylgalactosaminyltransferase 2)
- LARGE2 (LARGE xylosyl- and glucuronyltransferase 2)
- GALNT15 (polypeptide N-acetylgalactosaminyltransferase 15)
- FUT7 (fucosyltransferase 7)
- ALG12 (ALG12 alpha-1,6-mannosyltransferase)
- OGA (O-GlcNAcase)
- GALNT6 (polypeptide N-acetylgalactosaminyltransferase 6)
- FKTN (fukutin)
- ST8SIA6 (ST8 alpha-N-acetyl-neuraminide alpha-2,8-sialyltransferase 6)
- MOGAT3 (monoacylglycerol O-acyltransferase 3)
- NPC1 (NPC intracellular cholesterol transporter 1)
- ST8SIA4 (ST8 alpha-N-acetyl-neuraminide alpha-2,8-sialyltransferase 4)
- DAD1 (defender against cell death 1)
- ALG8 (ALG8 alpha-1,3-glucosyltransferase)
- MGAT5 (alpha-1,6-mannosylglycoprotein 6-beta-N-acetylglucosaminyltransferase)
- B4GALT5 (beta-1,4-galactosyltransferase 5)
- B3GNT7 (UDP-GlcNAc:betaGal beta-1,3-N-acetylglucosaminyltransferase 7)
- DPM1 (dolichyl-phosphate mannosyltransferase subunit 1, catalytic)
- GAL3ST1 (galactose-3-O-sulfotransferase 1)
- DOLK (dolichol kinase)
- GALNTL6 (polypeptide N-acetylgalactosaminyltransferase like 6)
- POFUT1 (protein O-fucosyltransferase 1)
- B3GALNT1 (beta-1,3-N-acetylgalactosaminyltransferase 1 (Globoside blood group))
- C1GALT1C1 (C1GALT1 specific chaperone 1)
- B3GALT6 (beta-1,3-galactosyltransferase 6)
- ALG6 (ALG6 alpha-1,3-glucosyltransferase)
- ALG5 (ALG5 dolichyl-phosphate beta-glucosyltransferase)
- MOGAT2 (monoacylglycerol O-acyltransferase 2)
- TET3 (tet methylcytosine dioxygenase 3)
- ST3GAL1 (ST3 beta-galactoside alpha-2,3-sialyltransferase 1)
- KRTCAP2 (keratinocyte associated protein 2)
- RPN1 (ribophorin I)
- MGAT4D (MGAT4 family member D)
- ST3GAL2 (ST3 beta-galactoside alpha-2,3-sialyltransferase 2)
- TET1 (tet methylcytosine dioxygenase 1)
- GALNT8 (polypeptide N-acetylgalactosaminyltransferase 8)
- ALG11 (ALG11 alpha-1,2-mannosyltransferase)
- DDOST (dolichyl-diphosphooligosaccharide--protein glycosyltransferase non-catalytic subunit)
- AQP11 (aquaporin 11)
- PLOD3 (procollagen-lysine,2-oxoglutarate 5-dioxygenase 3)
- FUT2 (fucosyltransferase 2 (H blood group))
- CCR5AS (CCR5 antisense RNA)
- ALG1L2 (ALG1 chitobiosyldiphosphodolichol beta-mannosyltransferase like 2)
- MGAT5B (alpha-1,6-mannosylglycoprotein 6-beta-N-acetylglucosaminyltransferase B)
- GFPT1 (glutamine--fructose-6-phosphate transaminase 1)
- GMPPB (GDP-mannose pyrophosphorylase B)
- B4GALT7 (beta-1,4-galactosyltransferase 7)
- OST4 (oligosaccharyltransferase complex subunit 4, non-catalytic)
- GALNT2 (polypeptide N-acetylgalactosaminyltransferase 2)
- RFT1 (RFT1 glycolipid translocator homolog)
- B3GALT1 (beta-1,3-galactosyltransferase 1)
- GCNT2 (glucosaminyl (N-acetyl) transferase 2 (I blood group))
- MGAT4A (alpha-1,3-mannosyl-glycoprotein 4-beta-N-acetylglucosaminyltransferase A)
- ST3GAL3 (ST3 beta-galactoside alpha-2,3-sialyltransferase 3)
- PMM1 (phosphomannomutase 1)
- OGT (O-linked N-acetylglucosamine (GlcNAc) transferase)
- MGAT4B (alpha-1,3-mannosyl-glycoprotein 4-beta-N-acetylglucosaminyltransferase B)
- MGAT4C (MGAT4 family member C)
- STT3A (STT3 oligosaccharyltransferase complex catalytic subunit A)
- MOGS (mannosyl-oligosaccharide glucosidase)
- GALNT11 (polypeptide N-acetylgalactosaminyltransferase 11)
- B3GALT5 (beta-1,3-galactosyltransferase 5)
- ST8SIA5 (ST8 alpha-N-acetyl-neuraminide alpha-2,8-sialyltransferase 5)
- B3GNT5 (UDP-GlcNAc:betaGal beta-1,3-N-acetylglucosaminyltransferase 5)
- POC1B-GALNT4 (POC1B-GALNT4 readthrough)
- FUT8 (fucosyltransferase 8)
- TRAK1 (trafficking kinesin protein 1)
- POMGNT2 (protein O-linked mannose N-acetylglucosaminyltransferase 2 (beta 1,4-))
- ALG1 (ALG1 chitobiosyldiphosphodolichol beta-mannosyltransferase)
- ST3GAL6 (ST3 beta-galactoside alpha-2,3-sialyltransferase 6)
- LARGE1 (LARGE xylosyl- and glucuronyltransferase 1)
- DPM3 (dolichyl-phosphate mannosyltransferase subunit 3, regulatory)
- DOLPP1 (dolichyldiphosphatase 1)
- B3GNT9 (UDP-GlcNAc:betaGal beta-1,3-N-acetylglucosaminyltransferase 9)
- TMEM165 (transmembrane protein 165)
- B3GALT4 (beta-1,3-galactosyltransferase 4)
- ENTPD5 (ectonucleoside triphosphate diphosphohydrolase 5)
- POMGNT1 (protein O-linked mannose N-acetylglucosaminyltransferase 1 (beta 1,2-))
- ST3GAL5 (ST3 beta-galactoside alpha-2,3-sialyltransferase 5)
- MAN1C1 (mannosidase alpha class 1C member 1)
- GALNT5 (polypeptide N-acetylgalactosaminyltransferase 5)
- RPN2 (ribophorin II)

Link: http://amigo.geneontology.org/amigo/term/GO:0006486
